Organism: Danio rerio
Source: Alliance of Genome Resources disease annotations
Evidence codes: IEA electronic annotation

Associated genes (1):
- mab21l2 (mab-21-like 2): implicated via orthology, IEA based on MAB21L2 (Hsa)

Disease: syndromic microphthalmia 14
A syndromic microphthalmia characterized by microphthalmia with coloboma or clinical anophthalmia, with or without rhizomelic skeletal dysplasia that has material basis in heterozygous or homozygous mutation in the MAB21L2 gene on chromosome 4q31.3.
Identifier: DOID:0111802
Synonyms: colobomatous microphthalmia-rhizomelic dysplasia syndrome; MAB21L2-RELATED CONDITION; MCOPS14; MCSKS; MICROPHTHALMIA/COLOBOMA AND SKELETAL DYSPLASIA SYNDROME; microphthalmia and/or coloboma with or without rhizomelic skeletal dysplasia
Parent terms: is a autosomal genetic disease; is a syndromic microphthalmia; is a coloboma
